Organism: Xenopus laevis
Source: Alliance of Genome Resources disease annotations
Evidence codes: IEA electronic annotation

Associated genes (3):
- wrap53.L (WD repeat containing, antisense to TP53 L homeolog): implicated via orthology, IEA based on WRAP53 (Hsa)
- dclre1b.L (DNA cross-link repair 1B L homeolog): implicated via orthology, IEA based on DCLRE1B (Hsa)
- dkc1.L: implicated via orthology, IEA based on DKC1 (Hsa)

Further genes annotated to more specific terms (10):
- nhp2.L (NHP2 ribonucleoprotein L homeolog)
- nhp2.S (NHP2 ribonucleoprotein S homeolog)
- nop10.L (NOP10 ribonucleoprotein L homeolog)
- nop10.S (NOP10 ribonucleoprotein S homeolog)
- parn.L (poly(A)-specific ribonuclease L homeolog)
- parn.S (poly(A)-specific ribonuclease S homeolog)
- rtel1.L (regulator of telomere elongation helicase 1 L homeolog)
- tert.L (telomerase reverse transcriptase L homeolog)
- tinf2.L (TERF1 (TRF1)-interacting nuclear factor 2 L homeolog)
- tyms.L (thymidylate synthetase L homeolog)

Disease: dyskeratosis congenita
A skin disease characterized by cutaneous pigmentation, premature graying, dystrophy of the nails, leukoplakia of the oral mucosa, continuous lacrimation due to atresia of the lacrimal ducts, often thrombocytopenia, anemia, testicular atrophy in the male carriers and predisposition to cancer.
Identifier: DOID:2729
Parent terms: is a digenic disease; is a Skin Abnormalities; is a Genetic Skin Diseases
Child terms with annotated genes: digenic dyskeratosis congenita (1); Autosomal Dominant Dyskeratosis Congenita (2); Autosomal Recessive Dyskeratosis Congenita (8)
